aortic
Homo sapiens, Harmonizome dataset Phosphosite Textmining Biological Term Annotations

Set type: biological term
Association: protein-biological term associations by occurrence of biological term in abstracts of publications describing phosphosite on protein
Measurement: association by text-mining

Genes (86):
IKBKB, GSK3A, FLT1, APP, GFPT1, PTK2, TFAP2A, MMP14, CDK1, STAT5A, MAPK3, CDKN1B, CTTN, CAMK2A, SRC, JUN, PPP1R12A, CELF2, TP53, GSK3B, VASP, BTG1, SCN5A, PRKCZ, TRPC6,
PRKCB, OSBP, AKT1, NOS3, HSPB1, MAP3K7, PAK1, RELA, RHOA, ESR1, PDE5A, KDR, EP300, SMAD3, MAP4, INSR, MAPK14, HDGF, PPP1R14A, DAPP1, PRKAA1, F3, FOXO1, PRKAA2, MAPK7,
EIF4EBP1, PDGFRA, MAPK1, CHUK, STAT3, EIF4E, MTOR, CITED2, RYR2, IRS1, PRKCA, NOX5, STK11, PLCG1, RPS6, GUCY1B1, FHOD1, EGFR, CALM1, ACACA, PDGFRB, EEF2, MYL9, RPS6KB1, GATA4,
MAPK8, TTN, JAK2, RGCC, FGFR1, SDC4, HAS2, ASS1, STAT1, MYL12B, GNG12
